Organism: Homo sapiens
Source: ChEA3 tissue library, lung
Content: genes co-expressed with the factor in samples of this tissue

Co-expressed genes (300):
HOXC12, SELENOV, EPHB3, PPP1R1B, CREB3L4, OXGR1, GLP1R, SOX10, AZGP1P1, VANGL2, CLDN10, PRR27, SOX8, TTYH1, NPY1R, ROPN1B, CLPSL1, COL9A3, SPTSSB, TDRD5, OR7E156P, SYT7, RP11-276H19.4, MELTF, AQP5,
PRLR, FOXC1, PRELID3BP4, FDCSP, BMP7, OTX1, ROPN1, PPP1R1A, CALML5, HOXC4, CHRNB2, FAM3D, MYB, GRHL1, CES5AP1, GLYR1, GABRR1, RSPO4, KRTAP21-1, RP4-604G5.3, PADI2, VTCN1, CD24, BARX2, GNAS,
NKAIN1, HCN3, HOXC13, RIMBP2, SFRP1, EFNA3, KRT33A, C6orf141, SEMA6C, SRL, ALDH3B2, SERTAD4, PLEKHB1, KCNS1, KCNN4, ERBB3, HOXC11, DDX1, BNIP3P33, OR7E140P, UBN1, AP000344.4, ELF5, NDRG2, BASP1P1,
ALDH9A1, PHB1P4, FAIM2, ELAPOR1, DZIP1, DTNB, LMO4, ACTL6B, SHISA7, BRSK2, SLC5A8, PABPC1L2B, EHF, DSP, ATP1A1, PAIP1, MEX3A, CUX2, IL17RB, PSD2, RP11-666A20.3, TMPRSS5, SLC4A11, HPCA, RAB39A,
SLC12A2, HMX2, KIF1A, PDIA2, EHMT2, PPM1L, ASCL2, MYCN, LRRC14B, GAL3ST3, HES6, SEPTIN3, FOXN4, CELF3, RGL2, CRISPLD1, POU2F3, RASD2, HMX3, SMTNL2, KCNQ4, ZBTB12, PROM1, SOX13, DSC2,
RIMS3, CHRM3, CCDC92B, SLC14A1, DDR1, NBAS, ASPNAT, PATZ1, PPM1E, SPDEF, VSIG10L, CRACR2B, ZIC4, CHDH, KB-1269D1.8, SCRT1, NET1, ZPLD1, ATP6V0A4, CACNA1B, LHFPL1, DPYSL5, CD164, B4GALNT4, WNK2,
IGSF9, POU2AF2, TMEM121B, ST8SIA2, RP11-555K2.2, EPCAM, TMEM198, GJC3, OR7E149P, MTMR12, PRR36, NEFH, OR7E99P, KCNH2, TMEM123, TMTC4, ODAM, PODXL2, SS18L1, KCNC1, NMNAT2, SYT6, OR7E110P, AVIL, SKOR1,
OR7E115P, CDK5R2, DPYSL3, NPY5R, TMEM178B, SLC5A1, KRT23, DLGAP3, HDAC2, ARHGAP33, IL17RD, CMTR1, PALMD, LINGO1, MAPK8IP2, LHFPL4, ATAT1, CELSR2, TMEM229A, IL17RC, ARHGEF19, ESPN, GSTA3, OR7E155P, CDKN1C,
TFDP1, ACVR1B, MAZ, CILK1, CELSR3, WASF1, ZIC1, CLPSL2, MARCKSL1, CRMP1, NLGN4X, FAM222A, SBK1, NKX6-3, BEND7, BSN, NRXN2, OR2B8, MNX1, TMPRSS3, HIP1R, ANKRD13B, SLIT1, TMEM179, MIA,
PLEKHG5, EN2, VPS52, USP28, PDZD4, OGDHL, NXPH4, ATL2, RAVER2, DSCAML1, RP11-350D17.3, KIF5A, ITGA6, CSN2, PTH2R, GPC2, RASGEF1C, XKR7, RP11-834C11.12, ZNF679, NMU, ARHGAP32, NCAM1, NEB, ATF6B,
PLEKHG4B, RP11-545A16.3, HEBP2, EIF2A, ZNF664, PDE9A, STMN3, CEACAM1, UCK2, PACSIN1, HMGB3P24, GALNT13, GPR6, GDAP1L1, NMRAL1, CHRM4, RCOR2, SOWAHA, TP73, TOMM20, CHRM1, ROGDI, LSM14B, BMX, DGKZ,
MDC1, RP11-640N20.6, IGSF21, SYNDIG1, PERP, KLHL23, SH2D6, MAST2, RASAL1, MANSC1, MPP2, UBE2QL1, KRT40, FBXO41, GJB6, QPCT, HS6ST3, AJAP1, ELOVL2, CLSTN1, RXRB, MAGEA9B, VPS26B, TRAF4, AC024937.6

Transcription factor: TLX1 (T cell leukemia homeobox 1)
